embryonic stem cell
Homo sapiens, Harmonizome dataset TISSUES Text-mining Tissue Protein Expression Evidence Scores

Totipotent cell cultured from early embryo. Have the advantage that following modification in vitrothey can be used to produce chimeric embryos and thus transgenic animals. (BRENDA Tissue and Enzyme Source Ontology, BTO_0001086)

Set type: tissue
Association: protein-tissue associations from automated text-mining of biomedical literature
Measurement: association by text-mining

Genes (1648):
NANOG, SOX2, KLF4, POU5F1, BMP4, NES, POU5F1B, FUT4, GATA4, SOX17, SOX1, UTF1, H3-3B, H3-3A, H3-7, FOXA2, PAX6, FGF4, DNMT3B, GATA6, HOXB4, ESRRB, STAT3, PRC1, FGF2,
HES3, ZFP42, DNMT3A, DAZL, SHH, SALL4, WNT3A, ISL1, ALPL, VSX2, NOG, CDX2, ALPG, ZSCAN4, ALPP, MNX1, SUZ12, DNMT1, DPPA3, FGF5, CD34, EZH2, FOXD3, NOTCH1, CRIPTO,
TET1, DPPA4, PRDM14, MESP1, GATA2, FGF1, LMX1A, RUNX1, MYH6, CDH5, PROM1, STRA8, OTX2, CDH1, JARID2, TBX3, DICER1, TCF4, NODAL, SMAD2, CTCF, TET2, NKX2-2, DPPA5, PITX3,
ATOH7, NKX2-5, PAX4, CXXC1, AFP, MEF2C, TAL1, SETDB1, OLIG2, TNNT2, CRX, INS, LIFR, GDF3, DKK1, EED, ASCL1, RHO, MYOCD, GJA1, DNMT3L, HES2, CD44, AKT1, KDM6B,
KDR, BMP2, TGFB1, GFAP, HNF4A, TP53, LEFTY1, DPPA2, DLK1, TH, EOMES, MECOM, TERT, FN1, GLB1, POU4F2, KLF10, BMI1, DGCR8, TBX5, KLF2, RCVRN, SMARCA4, ETV2, THAP11,
ASXL1, ZFP57, CDH2, PINX1, MTF2, SRY, EN1, MIXL1, SIX3, MYOD1, LHX2, VEGFA, HIF1A, HBA1, HDAC9, HES5, ALB, HBA2, UHRF1, ERAS, IGF2R, RYBP, TRIM28, RAG2, THY1,
PTF1A, SOX9, RUNX2, FGF8, NR0B1, L1TD1, MYF5, MYL12B, CCND1, TNNI3, SOX3, CD9, HLCS, EZH1, SRF, EEF1A1P6, MTOR, HAND1, HES4, MSX1, ZFX, KDM6A, MAP2, CDK2, KDM5B,
KRT18, ACVR1B, CBX7, ABCG2, IGF2, TCEA3, DIO3, SUV39H1, LIN28B, SETD1B, PAX2, LMX1B, KHDC3L, FLI1, NR5A2, SIN3A, PHC1, SETD7, EEF1A1, FGF20, L3MBTL2, KMT2B, ZSCAN10, TUT4, WNT11,
NEUROD1, SOX10, CD24, CBX2, CBX8, KLF5, KRT8, WNT5A, GDNF, RAD51, ACTB, CBX5, H2AC20, FICD, TCL1A, H2AC18, H2AC19, NR6A1, NEUROG3, HMGA1, MYL2, MYL7, H2AX, TRIM71, LEFTY2,
CYP7A1, REST, LAMC1, RING1, PAX3, PGK1, HDAC1, WWP2, ACTG1, FGFR1, PODXL, DDX4, LHX8, THPO, KLF1, ATM, NKX2-1, ATRX, SETD1A, SMARCA2, SYCP3, SYP, SIRT1, FZD7, FLT1,
MEIS1, NRL, NR2F1, ANKFY1, ME3, ELL3, CASP3, TCF7L1, MECP2, SFTPC, MYOG, SIX6, HOXA1, LMO2, GBX2, BGLAP, KMT5B, UTY, SEBOX, SHB, WNT1, PTEN, MACROH2A1, SRC, CBX6,
CTF1, TDG, PDGFRA, FGFR2, RIF1, TAGLN, WDR20, DAB2, CDK4, NDN, METTL14, TTR, SALL1, SMAD4, GDF9, OTX1, CER1, PDPK1, MAP2K4, POU4F1, FOXG1, TUT7, HOXB1, TCF12, CHD1,
MEST, DIS3L2, CDKN1A, TFAP2C, OGT, CSDE1, GMNN, RLBP1, AGO2, FOXH1, HPRT1, CDX4, PRDM1, H4C3, H4C2, H4C1, H4C6, H4C5, H4C4, H4C12, H4C11, H4C9, H4C8, H4C15, H4C14,
H4C13, H4C16, PRMT5, GCG, EWSR1, APLN, FZD8, ONECUT1, MYC, DLL1, SLC2A2, OOEP, KITLG, GTF3C3, NR2E1, DIDO1, YLPM1, FLT3, SOX21, SUV39H2, DROSHA, CYP26A1, CDKN1C, RAD9A, FOXN3,
SMARCD1, GJC1, WDR5, BDNF, HCN4, HHEX, MRAP, DPY30, TEKT1, SMARCC2, PTPN11, FZD9, IGF1, RBFOX3, MPL, PHF19, ZMIZ1, SMARCD3, MUS81, RB1, TIE1, GLI1, JAK2, BMP8B, BANF1,
HOXA9, NEUROG1, CRABP1, H2BC1, PRKDC, SNRPN, PIAS2, CCND2, XRCC4, GATA5, HOXD9, FZD1, PITX2, SPI1, FIGLA, ITGA6, PUM2, CDK9, TERF1, CDC25A, PBX1, CRABP2, TPBG, MSH2, PARP1,
NEUROG2, TAF9B, MCAM, H3C13, H3C14, H3C15, NDUFC1, SOX15, DLX5, ACTC1, JAG1, SOHLH2, MYCN, FZD6, CTR9, MYH11, HINFP, SP7, KDM4B, NDST1, H2BC26, H2BC18, H2BC9, LHX6, H2BC5,
SFRP2, EME1, RCC1, CRB1, BMP7, RBM24, UHRF2, MSX2, NID1, RUVBL1, NNAT, GALC, CRB2, NDST2, H2BC7, H2BC4, EPCAM, LTN1, HOXD8, FZD5, STK40, PEG3, MACROH2A2, HOXD11, IL6,
KRT14, APRT, NCAM1, CCDC9B, ZNF574, CNOT3, MYF6, MRPS18A, IRX4, YY1, SLAIN1, ATP10A, PDGFRB, BLM, GTF2I, LYAR, ZIC1, HMX2, H2AC8, H2AC4, RPE65, ARNT, ALPK3, PRKN, KDM4C,
RBPJ, FOXA1, NPPA, WNT3, DUSP9, NOTCH4, ETS1, CDH11, ZNF281, LMNA, CCN4, ZP2, PDX1, ELF5, MSI1, ITGB1, RPS6KA5, KDM1A, TPCN2, TCF15, MEOX1, IPO5, TIGD3, FOXN4, MITF,
ZG16, HEY2, CHEK1, RARS1, NOBOX, JUN, ENO2, IBSP, LAMB1, CENPQ, ID1, MYL4, CD4, CDKN2A, TGFBR2, LOX, FOXP1, VSX1, ID2, LRP6, BRCA1, KRT12, WNT8B, NXPH2, TBX20,
HTT, HOXB7, VWF, ZIC3, DAG1, H2AB2, ZNF296, USP44, ONECUT2, DAXX, ARID1A, POU3F1, MDM2, TET3, FES, PROX1, SMO, HBG2, ZP4, GLI3, RLIM, USP17L2, HLA-G, LHX3, CNTF,
MIR145, ITGA2B, FBXL16, HNF1B, METTL3, CDYL2, NUP133, HDAC2, NOX4, ZP1, COL1A1, RECQL5, PPARG, IHH, HMX1, NANOS3, PBXIP1, SERPINI1, TFCP2L1, FST, NGF, SOX4, RBM47, FOS, NGFR,
GJA5, ACAN, TNKS2, NPM2, H1-3, SMARCC1, RAX2, HAND2, RBM26, CTNNB1, NOTCH2, ZFPM2, EPOR, KDM2B, FGF10, RHOXF1, NEFM, SHOX2, PTMS, HELLS, GPM6A, ACTA2, FBXW11, LIF, FABP7,
AEBP2, CCDC141, KRT7, LATS2, NRP1, H3-5, NIFK, CALR, MC1R, PRMT1, MEIS2, TRIM14, PIWIL1, MYBL2, PEG10, KHDC1, RYK, NR2E3, TGFB3, KDM5C, HMGA2, HELT, SNAPC3, HEY1, BMP10,
CTBP2, H2AC14, H2AC7, HRAS, STRIP2, H2AC12, H2AJ, XRCC6, GTF2IRD1, CREBBP, PCNA, ACVR2A, CARM1, PDGFB, IGF1R, LAMB2, H2AC17, H2AB1, H2AZ2, H2AC11, CDKN1B, FAH, MAPK3, OSM, VDAC3,
TAT, POLR3G, TWIST2, ENO4, CTNND1, SYCP1, HES6, POU4F3, NPM3, OPN1SW, GLI2, NR5A1, IRX6, SFMBT2, FZD2, RYR2, DCX, XPO4, GATA3, NPAS4, AGGF1, HOXA3, NOTCH2NLA, YY2, APLNR,
HECW1, ZEB2, DOT1L, OR4Q3, CDYL, MORN1, MAPK8, KRT3, MSGN1, POU3F2, POFUT1, PTCH1, SUFU, HDAC7, HBE1, PAX7, CDK2AP1, MAGEB16, ANKRD17, NPM1, PIWIL2, LEF1, NUP98, GAPDH, GATA1,
PCGF1, SMARCB1, TMEM88, NFATC2IP, KRT19, EBF1, EPAS1, APC, AXIN2, FYN, YES1, SPP1, H2AZ1, TDO2, ZFPM1, CXCL12, KLHDC2, YAF2, PXN, AMER1, NANOGP1, PNPLA6, WNT2B, FOXD4L1, MIRLET7A3,
SETD2, OLIG1, NOTCH3, FOXO1, FOXM1, TYRO3, ZKSCAN7, HLA-B, GPI, MIR214, RBM27, RPS6KB1, BTG2, SOX11, PRM1, DNAH8, TAF12, ELOA3P, KCNQ1, HLA-C, FGF7, RAG1, MAPK14, SMARCA5, CTBS,
TRIM6, ATG14, PRMT2, EP300, DACH1, GSC2, MIX23, CDC42, KDM5A, WBP1L, MIRLET7D, H1-8, SMAD5, BMP5, SGSH, PRMT8, HOXA5, CASQ2, ELOA, DZIP1, HORMAD1, EXOC3L2, TEX14, FNDC5, CDK12,
CDY1, JMJD1C, BRCA2, SELENOV, FGFR4, CBX4, NPAT, PARG, CLDN6, FBXO15, EYA1, IRX3, SPTA1, METTL1, NLGN4X, MYB, LAMA1, ACVR1, PCID2, GANC, PRPF39, TRIM24, KDM2A, MSH6, ZIC5,
EPHA4, WT1, NIF3L1, FZD4, SOCS3, HOXD12, CCNA2, GSK3B, HOXD10, CDK6, ARHGAP6, NRG1, ACVR1C, PTGES, XPA, SPATA6, NUP210, CXXC4, CDK1, FOXK2, HCN1, ESR1, UBE2N, ASB4, MRE11,
ETS2, PTPN3, DIS3L, BTC, XRRA1, FEZF2, TJP1, MLH1, BCOR, CHAT, E2F6, LYVE1, FSCN1, CELSR1, GPC4, CD48, SMARCE1, RNF17, MBD3, MED23, NEUROD4, CA2, STAG3, TCF3, SATB1,
KDM1B, SMAD7, OFD1, KCNJ11, HCK, SNAI2, INHBA, ZBTB16, TCF7, HESX1, IAPP, RASA1, RIC8A, XPC, TTC27, TSSC4, PRRG2, TONSL, POMGNT1, KAT2B, FOXQ1, AMBRA1, MGAT5, HES7, ZNF277,
RELN, TAF5, NCAN, IL3, ATOH1, RBL2, GREM1, HDAC3, TMEM184A, NTF3, PRR20C, PRR20E, KRAS, DHX30, DLL4, GABRB3, RARG, TSPY1, NUMB, CBX3, DND1, CSF3R, LHX1, CNNM1, NPAS1,
MERTK, FOXD4, SALL3, EMILIN2, MIR203A, SST, MAP2K1, MIR363, DKK3, EPO, TBX6, SHPRH, ZDBF2, PLAC1, EPHB3, OSR1, NRARP, PTPRZ1, RAB39B, MOSPD1, MRGPRF, CTCFL, SP1, TMEM74, USP7,
TWIST1, THBS4, PAX5, MTUS2, BIRC5, ZIC2, TF, NOS3, ARID3A, CCNB1, TSPO, WNT6, MIR17, NME1-NME2, HNRNPU, FBXW7, OCIAD1, BRD4, HCN2, SFRP1, ADK, GRB10, SKP1, NTN1, CCNF,
MSI2, INPP5B, SPARC, MYO7A, DLX4, TRDN, PARK7, ROCK2, OSBPL5, TIMM8A, UPF1, CSF2, TPT1, HBZ, PCGF2, NR2F2, MED28, FOXP4, CSRNP1, GRTP1, RAD21, REM2, DNAJC2, OR6C3, RNF7,
HSF1, PDCD2, EMX1, MIR10A, PRICKLE2, ICMT, STAT1, TGIF2, VAV1, PRR20A, PROX2, SATB2, HDGFL2, CAPRIN2, SCGB1A1, VANGL1, UBE3A, FOXK1, ARNT2, GADD45A, SSU72, TGFBR1, EHMT2, RFPL1, H1-4,
TLL1, ATP6AP2, IL6R, PLN, DES, HOXB2, FOXA3, SP100, BAX, FOXN1, ITGB3, ZNF830, ZNF304, LGALS4, ID3, LSM10, TNRC6B, CASQ1, APOE, MSH3, ASXL3, VCAM1, HES1, EEF1G, ORC1,
HBB, POLR2A, FEV, KMT2A, NTRK3, DDX18, SLC3A2, ANGPT1, WNT2, ROCK1, LUC7L, MATN1, CYP3A7, CCNT1, EXT1, GAS2L1, UQCR10, CENPU, CREB1, ODF2, ADCY2, TSPY3, TSPY10, ARID4B, CBFB,
DVL1, USP42, GCNT2, GBP2, KLHL10, GCK, KIFC2, CD81, ERAP1, MAGEA4, NKX6-2, GNE, MAPT, NRAS, GADD45G, TPM1, GRB2, WNT10B, AXIN1, CYP27B1, ESAM, TLN1, ACTL6A, PERP, LARP7,
HOXD13, BMP6, H1-6, FZD10, DAZ1, TAF15, CDC6, SPTBN5, DERL3, FBXO5, AIPL1, L1CAM, MED7, FOXC1, MRTFB, GFI1, STK26, BYSL, GRM4, DEDD2, IL6ST, TGFB2, CCNK, BCL2L1, EXOC4,
ARPC3, INPP5F, BSPRY, MED21, RCOR1, IGDCC4, SART3, FNIP2, KAT5, SMARCA1, DAZ2, TBX2, ISL2, PPP2R3B, CENPB, SLC2A1, SOX5, LGR5, PTN, RASEF, HSPA4, CCNE1, MBD1, TUBA1A, GTPBP1,
SOX6, CACNA1D, SF3B3, SAFB, PIK3CB, CSF1R, HEMK1, CSF2RA, NME2, RAD18, TCERG1L, IL11, ADAR, ATP1B3, ECEL1, STK31, XPO7, SCMH1, MMP2, FRZB, HSP90B1, AHR, MGAT1, E2F3, SEMA3A,
PPP1R16B, ASB5, VEZF1, TRRAP, FAM162A, CTNNBIP1, ASH2L, EVPL, ROCK1P1, ZNF215, TNC, LRWD1, FGF9, PSPC1, MRAS, WBP2NL, FBXL5, HOXC8, SLBP, CDT1, NLRP7, FOXO3, ROM1, ASZ1, MAP3K10,
ZHX2, SH2D5, SH2D2A, CD302, METTL13, APOL6, CDY1B, MTCH2, IPO7, NANOS1, POU2F2, ARID1B, CTSA, KIF4A, GP1BA, MAP4, GDF11, FLT3LG, ADCYAP1, RHOU, WFIKKN1, TNKS, AK2, JAK1, ASMTL,
RBP2, PRDM4, SCN5A, AGTRAP, TNF, PRNP, AJAP1, LRP5, BFSP1, MBTPS1, TRIM8, HNRNPA2B1, WNT5B, GCM2, RPL26L1, SLC9A8, GDF5, PTPMT1, HUS1, ST7L, DLX3, FUT9, SMTN, TAPBP, HOXA4,
KIAA1217, GPR107, ITGAM, RYR1, DEK, HNRNPUL1, ITPKB, ESX1, GRSF1, SKIC8, SH2D4A, INPP5A, PIK3C3, CHCHD4, VSIG1, POLG, ZNF43, NFYA, CDK13, AGO1, ST8SIA1, FMR1, NME7, VGLL4, SYTL1,
H1-1, STRADB, TSHR, CDCA7, PALMD, NXF3, PKDCC, ITGA1, RET, OVOL2, UBE2J1, CITED2, YARS2, ADAM12, TUBA1C, DMRTA2, KDM8, RUVBL2, MBP, PTPRK, NR2C2, CELSR2, PHF3, HOXA11, PIGA,
MMP9, RAD50, CRYAA, RACGAP1, G6PC1, LEO1, RBMS2, SYNPR, SORCS3, E2F4, GTPBP2, AFF4, VEGFC, EGFL8, EMX2, KCNG1, NR4A2, DLX2, DPF3, USH2A, SELENOK, TAF7, PPP1R1B, GSN, CENPC,
SELENOH, SELENOM, DDOST, GDF7, ARHGDIG, CAPZA2, ARL6IP1, GNL3, TRPS1, MIR137, ARHGEF18, AR, FOXI2, STAB1, EFNB1, RAX, MAGEE1, CUX2, EFNA3, P4HA3, PALS1, NEIL3, SLC1A3, OPN4, CYP1B1,
ABI1, NDP, PHB1, CTNND2, CALB1, NUB1, RBP3, CCNH, DLL3, TLE1, ELAVL3, COL8A2, ZNF503, ZNF37A, NDUFS6, C2orf80, CHRM2, ATP1A4, PSEN1, NDE1, ERCC1, ATF5, EDNRB, BSX, LASP1,
CKAP4, LEMD3, ECHDC2, S100P, ZNF264, MCPH1, MKRN2, PRPH2, PARD3, CHD7, MCM6, CCDC126, CPNE5, ATP1A1, BHLHE22, PTPRE, ASPM, CHCHD2, BEST2, THRA, CPAP, TRIM4, ESCO2, CEP170, EFNA2,
SRMS, CEP41, TRIM32, HIVEP2, RSPO1, STAB2, PREB, MGA, ARHGDIA, NUMBL, NDEL1, LIMK2, SHCBP1, STOM, GSX2, EPB41L1, WDR62, RASSF2, CYBB, UPF3A, NRBP2, APBB1, CIRBP, ADGRG1, PKIB,
HS6ST3, PRDM12, SLC25A33, GRM5, ELAVL2, KLKB1, PPP4R3A, RASSF10, SLC4A4, MARK4, ATP5F1C, WFDC2, KRT5, CECR2, CD99, CDK5RAP2, NEIL2, PHF11, DYRK1A, CLTC, MED26, SET, CEBPE, DNAJA4, CINP,
P2RY10, ABCC8, PAFAH1B1, ASXL2, PAX9, GPM6B, PAF1, STRADA, FAT4, LCAT, EFNB3, APP, SELENOS, P4HTM, FIZ1, CELA3A, BPTF, CASR, ZNF804A, TULP3, DCHS1, PDCD7, ACRV1, SRGAP3, HDAC5,
ARL4D, MAFB, CDK7, DVL2, CXCR4, MYCL, YAP1, TDP2, ACOT1, INSM1, UPF3B, UMODL1, EXOSC10, GPAT4, ARSI, PRDM8, FABP4, MAP3K3, PRDM6, ERG, NEUROD2, BMP8A, ADAM10, DNTT, CALB2,
PPP1R13B, UGCG, ADCY9, MAD1L1, TLE4, MPRIP, NFE2L2, EDN3, POU3F3, MIR210, PDCD4, EFHD1, IRF2, COL2A1, PATJ, MELK, HS6ST2, TNFRSF14, TFEC, SHOC2, RORB, STAG1, NXPH1, CXCL14, IFNA2,
SYN1, MARCKSL1, EYA2, PTPA, MBNL2, CYP1A1, FOXRED1, THRSP, MN1, EGFR, PDE6B, ADGRL3, KLF13, CD19, QKI, STK24, DHFR, GJD2, PCDH7, CD68, ALMS1, IMMT, STK3, CHD8, JMJD6,
XPO1, SOST, FSCN3, IL2, BNIP3, ALPI, LNX1, FSCN2, PLAGL1, ATG7, EIF2AK3, PTPRG, EFS, AIF1, CSPG4, USP8, UBE2L3, PRIMA1, ADGRE2, RARB, P2RX7, LHX9, EPB41L3, MIRLET7B, ACBD3,
EIF4G2, ETFB, VHL, NRCAM, PRSS16, PEMT, TAB1, METRN, UBR2, ITGA8, EVX1, ANGPT2, FERMT2, TLE2, SSTR1, ERBB4, GPRC5B, CDK5RAP3, PRIM1, PARD6B, GPX1, APAF1, PIP5K1A, SKP2, ZFR,
PFKL, FERMT1, GNB3, CUL4B, ADAM17, LHX4, MIR26B, SIM1, CTHRC1, UNCX, RAB31, ALKBH1, GSS, PHLDA2, ADIPOR2, MYH9, EPHA5, STMN3, NTHL1, GSTA3, KIFAP3, GSTA4, GSTA2, LIN7C, SEMA3B,
GSTA1, TP73, PTPRB, IARS1, DDIT4, RXRA, CETN2, CEND1, MED19, PTP4A1, TUBG1, ADGRE1, CETN1, RNF41, CD3D, PBK, ARL2, FHIT, FKBP8, LATS1, MAG, MAN2B1, CCNE2, GRID2, RAC3,
BARX2, NPTX1, RAC1, CNP, NR3C1, INPP4B, ADIPOR1, FSTL1, TRA2B, CYFIP2, OLIG3, BDP1, TECR, ACCS, WNT7B, ZNF148, GDF6, CCND3, TUB, ATIC, BCL11B, S1PR1, PPP1R12A
